# endosome to lysosome transport (GO:0008333)

Organism: Caenorhabditis elegans
Source: WormEnrichr library GO Biological Process AutoRIF
Set type: genes linked to the term through PubMed papers that mention both

Genes (56):
- agef-1 (SEC7 domain-containing protein)
- alx-1 (Apoptosis-linked gene 2-interacting protein X 1)
- atg-7 (Ubiquitin-like modifier-activating enzyme ATG7)
- cav-1 (Caveolin;Caveolin-1)
- chup-1 (Cholesterol uptake protein 1)
- cnb-1 (EF-hand domain-containing protein;Protein phosphatase 2B regulatory subunit cnb-1)
- cup-5 (Polycystin cation channel PKD1/PKD2 domain-containing protein)
- daf-4 (Cell surface receptor daf-4;Serine/threonine-protein kinase receptor;receptor protein serine/threonine kinase)
- did-2 (Charged multivesicular body protein 1b)
- dyn-1 (Dynamin)
- ego-2 (BRO1 domain-containing protein)
- exp-1 (Gamma-aminobutyric acid receptor exp-1)
- glo-3 (Gut granule LOss)
- glr-1 (Glutamate receptor 1)
- hgrs-1 (Hepatocyte growth factor-regulated tyrosine kinase substrate)
- klp-4 (Kinesin motor domain-containing protein)
- let-23 (Receptor tyrosine-protein kinase let-23;receptor protein-tyrosine kinase)
- lgg-1 (Protein lgg-1)
- lgg-2 (Protein lgg;Protein lgg-2)
- lig-4 (DNA ligase IV)
- lin-12 (lin-12/Notch intracellular domain)
- lin-3 (EGF-like domain-containing protein;Protein lin-3)
- lov-1 (Location of vulva defective 1)
- lyst-1 (BEACH domain-containing protein)
- mca-3 (Calcium-transporting ATPase)
- mrp-4 (Multidrug resistance-associated protein 1)
- mvb-12 (Multivesicular body subunit 12A)
- nhx-2 (Na(+)/H(+) exchanger protein 2)
- pbo-1 (EF-hand domain-containing protein)
- pbo-4 (Na(+)/H(+) exchanger protein 7)
- rab-5 (small monomeric GTPase)
- rab-7 (Ras-related protein Rab-7a)
- rme-1 (Dynamin-type G domain-containing protein)
- rme-2 (EGF-like domain-containing protein)
- rme-6 (Receptor-mediated endocytosis protein 6)
- rme-8 (J domain-containing protein)
- sand-1 (Vacuolar fusion protein MON1 homolog)
- sel-2 (Putative neurobeachin homolog)
- sli-1 (E3 ubiquitin-protein ligase CBL)
- sma-6 (Serine/threonine-protein kinase receptor sma-6)
- snx-3 (Sorting nexin-3)
- tbc-2 (PH domain-containing protein)
- tsg-101 (Tumor susceptibility gene 101 protein)
- unc-11 (Phosphatidylinositol-binding clathrin assembly protein unc-11)
- unc-16 (JNK-interacting protein)
- usp-50 (ubiquitinyl hydrolase 1)
- vps-11 (Vacuolar protein sorting-associated protein 11 homolog)
- vps-20 (Charged multivesicular body protein 6)
- vps-24 (Charged multivesicular body protein 3)
- vps-25 (Vacuolar protein-sorting-associated protein 25)
- vps-28 (Vacuolar protein sorting-associated protein 28 homolog)
- vps-32.2 (pseudo)
- vps-33.1 (Vacuolar protein sorting-associated protein 33A)
- vps-33.2 (Vacuolar protein sorting-associated protein 33B)
- vps-36 (Vacuolar protein-sorting-associated protein 36)
- vps-37 (VPS37 C-terminal domain-containing protein)
